goiter
Rattus norvegicus, Alliance of Genome Resources disease annotations

A thyroid gland disease that involves an abnormal enlargement of the thyroid gland.

Identifier: DOID:12176
Synonyms: goiters; goitre
Parent terms: is a thyroid gland disease
Child terms with annotated genes: Graves' disease (66); nodular goiter (3)
Evidence codes: IEA electronic annotation; IEP expression pattern

Associated genes (3):
- Tg (thyroglobulin): implicated via orthology, IEA based on TG (Hsa)
- Tek (TEK receptor tyrosine kinase): marker, IEP PMID:11397875
- Slc26a4 (solute carrier family 26 member 4): implicated via orthology, IEA based on SLC26A4 (Hsa)

Further genes annotated to more specific terms (67):
- Adipoq (adiponectin, C1Q and collagen domain containing)
- Adrb2 (adrenoceptor beta 2)
- Btnl2 (butyrophilin-like 2)
- C4a (complement C4A (Rodgers blood group))
- C4b (complement C4B)
- Ca1 (carbonic anhydrase 1)
- Cat (catalase)
- Ccl12 (C-C motif chemokine ligand 12)
- Ccl2 (C-C motif chemokine ligand 2)
- Cd40 (CD40 molecule)
- Cd40lg (CD40 ligand)
- Ctla4 (cytotoxic T-lymphocyte-associated protein 4)
- Cyp1a1 (cytochrome P450, family 1, subfamily a, polypeptide 1)
- Dicer1 (dicer 1 ribonuclease III)
- Dnmt1 (DNA methyltransferase 1)
- Esr2 (estrogen receptor 2)
- Fas (Fas cell surface death receptor)
- Fkbp1b (FKBP prolyl isomerase 1B)
- Foxi1 (forkhead box I1)
- Gc (vitamin D binding protein)
- Gstp1 (glutathione S-transferase pi 1)
- H2-m10.6l (histocompatibility 2, M region locus 10.6 like)
- Icam1 (intercellular adhesion molecule 1)
- Ifng (interferon gamma)
- Igf1 (insulin-like growth factor 1)
- Igf1r (insulin-like growth factor 1 receptor)
- Il10 (interleukin 10)
- Il13 (interleukin 13)
- Il17a (interleukin 17A)
- Il18 (interleukin 18)
- Il1a (interleukin 1 alpha)
- Il1b (interleukin 1 beta)
- Il1rn (interleukin 1 receptor antagonist)
- Il2 (interleukin 2)
- Il23r (interleukin 23 receptor)
- Il3 (interleukin 3)
- Il6 (interleukin 6)
- Il6r (interleukin 6 receptor)
- Itgb3 (integrin subunit beta 3)
- Kif1a (kinesin family member 1A)
- Lta (lymphotoxin alpha)
- Mthfr (methylenetetrahydrofolate reductase)
- Ogg1 (8-oxoguanine DNA glycosylase)
- Pparg (peroxisome proliferator-activated receptor gamma)
- Ptpn22 (protein tyrosine phosphatase, non-receptor type 22)
- RT1-A1 (RT1 class Ia, locus A1)
- RT1-A2 (RT1 class Ia, locus A2)
- RT1-B (RT1 class II, locus B)
- RT1-Ba (RT1 class II, locus Ba)
- RT1-Bb (RT1 class II, locus Bb)
- RT1-CE1 (RT1 class I, locus1)
- RT1-CE11 (RT1 class I, locus CE11)
- RT1-CE14 (RT1 class I, locus CE14)
- RT1-CE16 (RT1 class I, locus CE16)
- RT1-CE2 (RT1 class I, locus CE2)
- RT1-Db1 (RT1 class II, locus Db1)
- RT1-Db2 (RT1 class II, locus Db2)
- RT1-M10-ps4 (RT1 class I, locus M10, pseudogene 4)
- RT1-M2 (RT1 class Ib, locus M2)
- RT1-S3 (RT1 class Ib, locus S3)
- Serpine1 (serpin family E member 1)
- Slc25a16 (solute carrier family 25 member 16)
- Tnf (tumor necrosis factor)
- Tp53 (tumor protein p53)
- Tshr (thyroid stimulating hormone receptor)
- Vdr (vitamin D receptor)
- Vegfa (vascular endothelial growth factor A)
